Phenotype: Neonatal unconjugated hyperbilirubinemia
Species: Homo sapiens
Database: Human Phenotype Ontology gene annotations
Identifier: HP:0008176
Parent terms: is a Hyperbilirubinemia

Genes with this phenotype in their diseases (2):
- SERPINA1 (serpin family A member 1): Alpha-1-antitrypsin deficiency (ORPHA:60, frequent)
- UGT1A1 (UDP glucuronosyltransferase family 1 member A1): Hyperbilirubinemia, Transient Familial Neonatal (OMIM:237900)
